NCI-SNU-5
Homo sapiens, Harmonizome dataset COSMIC Cell Line Gene Mutation Profiles

Set type: cell line
Association: gene-cell line associations by mutation of gene in cell line
Measurement: gene mutation by data aggregation

Genes (507):
ABAT, ABCA13, ABCB5, ABCB7, ABCC12, ABCG5, ACAN, ADAM2, ADAMTS12, ADAMTS17, ADAMTSL4, ADGRB3, ADGRD1, ADGRE2, ADGRF2P, ADRB2, AFF1, AGAP7P, AGXT2, AHNAK2, AIG1, AKAP1, ALDH1A3, ALDH1L1, ALDH3A2,
ALDH4A1, ALG6, ALPI, ANG, ANGPTL2, ANK1, ANKRD35, ANKRD50, ANLN, ANO4, ANO7, AP3B2, ARHGAP1, ARHGAP39, ARHGAP5, ASAP3, ASB3, ATG2A, ATRN, ATRX, AVPR1A, BAZ2B, BCLAF1, BEST2, BIN3,
BIRC3, BLM, BLTP1, BMS1, BOD1L1, BPNT1, BRCA2, BRD1, BRD10, BRD2, BUB1B, CA5BP1, CACNA1A, CACNA1E, CALHM3, CAMSAP2, CAPRIN2, CASD1, CASKIN2, CBLB, CCDC112, CCDC13, CCDC144A, CCDC88C, CCN2,
CD300LG, CD93, CDC7, CDH1, CDH23, CDHR1, CDKN2A, CDS2, CEP170, CEP72, CERT1, CFAP46, CFH, CGB2, CHD7, CHIT1, CHKA, CHRNB1, CHST15, CHTF18, CLEC18B, CLTCL1, CNGA2, CNGB1, CNR1,
COL14A1, COL1A2, COL21A1, CPAMD8, CPB2, CPT1C, CR1L, CRB1, CRIM1, CRYBG1, CTNNA1, CUL7, CYP3A4, DAB1, DCD, DDX12P, DDX60L, DES, DGCR8, DGKZ, DISC1, DLL3, DNAH2, DNASE2, DNTT,
DOCK1, DPF3, DPY19L4, DPYD, DRC1, DSCAML1, DTX1, DUOX2, DUSP12, DUSP13B, DUSP9, DYNC1I1, E2F7, EBF2, ECH1, EEA1, EGFL6, EHF, EIF3B, ELF1, EP300, EP400, EPB41L4A, EPB42, EPHA4,
EPHA7, EPPK1, EVX2, EYS, F8, FAM120A, FAM86B2, FAT3, FAT4, FBN1, FGF6, FGFR1OP2, FIGNL1, FLG, FLRT3, FLYWCH1, FMR1NB, FOXP1, FREM1, FRG2C, FRY, FTHL17, FZD1, G6PD, GAB3,
GBP1, GBP5, GEN1, GFM2, GGT5, GLCE, GLE1, GLI1, GLIPR2, GNPNAT1, GOLGA1, GPATCH8, GPR174, GPRIN1, GRIA1, GRID1, GRIN2C, GRIN3A, GRINA, HDAC1, HECTD2, HFM1, HIPK3, HIVEP1, HIVEP3,
HK2, HK3, HKDC1, HLA-C, HLA-DQA1, HLCS, HNRNPH2, HSPA1L, HTR3C, ICOSLG, IDH2, IFNA13, IFT57, IFT88, IGFBP3, IGHV1OR15-9, IL1R1, INVS, IQSEC3, ITGA7, ITGA9, ITIH1, ITK, ITPKC, JMJD7-PLA2G4B,
JRKL, KAZALD1, KCNA7, KCNH4, KCNH6, KCTD9, KDM5C, KIAA0825, KIAA1671, KIF1B, KIF26B, KLC2, KLK8, KRT1, KRT71, KRT76, KRTAP12-1, LARP4B, LCTL, LHX4, LIG4, LILRB2, LMTK2, LPIN1, LPIN3,
LRIG3, LRRC32, LTBP1, LYST, MAGEE2, MAML2, MAN2A1, MAN2B1, MAN2C1, MANEAL, MAP9, MAPKBP1, MAVS, MCM3AP, MERTK, MEX3D, MFSD2A, MICAL3, MICALL2, MINAR1, MINK1, MIOX, MOSPD3, MOV10L1, MS4A4A,
MSH6, MTA3, MTSS1, MTUS2, MUC12, MUC16, MUC4, MUC5AC, MUC5B, MUCL3, MX1, MYF5, MYLK3, MYO18B, MYOM1, N4BP2, NAA60, NBPF10, NEB, NELL1, NFKB1, NIBAN2, NOD2, NOS3, NOTCH2,
NPY4R, NSMF, NT5DC2, NTNG1, NUP153, NUP188, NUP210L, NYAP2, OBSCN, ODAD4, OR10AG1, OR2L13, OR2M2, OR4C11, OR4L1, OR52E2, OR52I1, OR5C1, OR5D13, OR6B2, OR6M1, OR9I1, OSBPL7, OVGP1, PACS2,
PAK4, PAPLN, PARD3B, PARP8, PAX1, PCDH15, PCDH18, PCDHB12, PCLO, PCNT, PDLIM7, PGGHG, PGRMC1, PIGK, PIK3CG, PITPNM2, PKD1L1, PLEKHJ1, PLIN1, PLK3, PLXNB2, PNLIPRP1, POGLUT1, POPDC2, PPL,
PPP2R1B, PPP4R3B, PPP6R1, PPT1, PRAME, PRB1, PRDM10, PRDM4, PRIM2, PRKAG2, PSMB9, PTGIS, PTPRN2, QRFPR, RAB40B, RABL2B, RAPGEF1, RAPGEF5, RASL10B, RBKS, RBM17, RBP3, RC3H2, RERGL, REST,
RFC2, RFPL3, RFX1, RGS12, RHBDD1, RINT1, RMDN1, RNASE11, RNF148, RNF217, RNF26, RNF6, RPL23A, RRBP1, RRP12, RSPH10B, SACK1D, SAMD9L, SARDH, SECTM1, SEMA6D, SEMA7A, SEZ6, SEZ6L2, SFI1,
SH3GL1, SIK2, SLA, SLC10A4, SLC12A2, SLC13A3, SLC16A1, SLC1A7, SLC22A1, SLC25A34, SLC26A4, SLC30A8, SLC38A7, SLC46A3, SLC4A3, SLC9A4, SMAP2, SNAP47, SORCS1, SOX12, SPAG17, SPATA4, SPECC1, SPEG, SRGAP2,
SSX2IP, SUN1, SYNE2, TAOK1, TAPBP, TARS3, TAS1R2, TAS2R31, TAS2R46, TBATA, TBC1D30, TBX15, TBX20, TECPR2, TFEB, THBS4, THSD1, THSD7A, TIPE3, TLX1, TMED3, TMEM132B, TMTC4, TNFRSF9, TNNI2,
TNNT2, TONSL, TP53, TRIM27, TRIOBP, TSEN2, TTN, UAP1, UBL4B, UFSP1, UNC13C, USH2A, USP1, USP26, USP44, USP53, USP54, USP6NL, VGLL3, VSTM1, VWA3B, WASF1, XRCC5, XYLB, YTHDC1,
YY2, ZBTB26, ZBTB33, ZBTB35, ZBTB49, ZFHX2, ZFHX3, ZNF10, ZNF197, ZNF208, ZNF229, ZNF25, ZNF252P, ZNF343, ZNF35, ZNF417, ZNF43, ZNF430, ZNF439, ZNF462, ZNF521, ZNF571, ZNF596, ZNF597, ZNF609,
ZNF648, ZNF658, ZNF729, ZNF804B, ZNF860, ZSCAN18, ZSCAN25
